# RSF complex

Organism: Drosophila melanogaster
Source: Gene Ontology annotations
Aspect: cellular component
Evidence codes: IBA biological aspect of ancestor; IEA electronic annotation; IPI physical interaction

An ISWI complex that contains an ATPase subunit of the ISWI family (SNF2H in mammals) and an RSF1 homolog. It mediates nucleosome deposition and generates regularly spaced nucleosome arrays. In mammals, RSF is involved in regulation of transcription from RNA polymerase II promoters).

Genes annotated directly (3):
- Iswi (Imitation SWI): part of, IPI PMID:18454204; IPI with CG8677 PMID:18454204
- CG8677 (uncharacterized protein): part of, IPI PMID:18454204; IPI with Iswi PMID:18454204; IEA; IBA
- dikar (dikar): part of, IEA; IBA

Identifier: GO:0031213
Synonyms: remodeling and spacing factor complex
Parent terms: is a ISWI-type complex
